# 8-amino-7-oxononanoate synthase activity

Organism: Escherichia coli K-12
Source: Gene Ontology annotations
Aspect: molecular function
Evidence codes: IBA biological aspect of ancestor; IDA direct assay; IEA electronic annotation

Catalysis of the reaction: L-alanine + H+ + pimelyl-CoA = 8-amino-7-oxononanoate + CO2 + CoA.

Genes annotated directly (1):
- bioF (8-amino-7-oxononanoate synthase): enables, IDA PMID:10642176; IEA; IBA

Identifier: GO:0008710
Parent terms: is a acyltransferase activity, transferring groups other than amino-acyl groups
